# Cep85

Organism: Mus musculus
Source: miEAA, NPInter precursor

microRNAs (3):
mmu-mir-132, mmu-mir-212, mmu-mir-214
